ventral posterior nucleus
Homo sapiens, Harmonizome dataset TISSUES Text-mining Tissue Protein Expression Evidence Scores

The region traditionally described as the ventroposterior nucleus (VP) is a composite of VP proper and parts of the ventroposterior inferior nucleus. (BRENDA Tissue and Enzyme Source Ontology, BTO_0004373)

Set type: tissue
Association: protein-tissue associations from automated text-mining of biomedical literature
Measurement: association by text-mining

Genes (44):
- TCEA1 (transcription elongation factor A1)
- PAAF1 (proteasomal ATPase associated factor 1)
- BCS1L (BCS1 ubiquinol-cytochrome c reductase complex chaperone)
- CALB1 (calbindin 1)
- ATP6V0C (ATPase H+ transporting V0 subunit c)
- PXDN (peroxidasin)
- PVALB (parvalbumin)
- MAP1A (microtubule associated protein 1A)
- EMG1 (EMG1 N1-specific pseudouridine methyltransferase)
- RBFOX3 (RNA binding fox-1 homolog 3)
- UNC5B (unc-5 netrin receptor B)
- CALB2 (calbindin 2)
- GAD2 (glutamate decarboxylase 2)
- SLC17A6 (solute carrier family 17 member 6)
- ACHE (acetylcholinesterase (Yt blood group))
- GTF2B (general transcription factor IIB)
- TAF8 (TATA-box binding protein associated factor 8)
- CXCL3 (C-X-C motif chemokine ligand 3)
- AGA (aspartylglucosaminidase)
- GAP43 (growth associated protein 43)
- BCAN (brevican)
- NUMB (NUMB endocytic adaptor protein)
- RAB3A (RAB3A, member RAS oncogene family)
- OGG1 (8-oxoguanine DNA glycosylase)
- TBP (TATA-box binding protein)
- PORCN (porcupine O-acyltransferase)
- NTN1 (netrin 1)
- RTN4 (reticulon 4)
- RTN4R (reticulon 4 receptor)
- GRIA4 (glutamate ionotropic receptor AMPA type subunit 4)
- GPC3 (glypican 3)
- MMP11 (matrix metallopeptidase 11)
- FAAH (fatty acid amide hydrolase)
- SLC17A7 (solute carrier family 17 member 7)
- PNOC (prepronociceptin)
- COX5A (cytochrome c oxidase subunit 5A)
- SYP (synaptophysin)
- DNTT (DNA nucleotidylexotransferase)
- CHAT (choline O-acetyltransferase)
- GFAP (glial fibrillary acidic protein)
- PROS1 (protein S)
- GRIN2B (glutamate ionotropic receptor NMDA type subunit 2B)
- CA4 (carbonic anhydrase 4)
- TAC1 (tachykinin precursor 1)
